Phenotype: protein phosphorylation reduced
Species: Caenorhabditis elegans
Database: WormBase phenotype annotations
Description: Animals exhibit decreased levels of protein phosphorylation compared to that observed in control animals.
Identifier: WBPhenotype:0001351
Parent terms: is a protein phosphorylation variant

Genes whose perturbation gives this phenotype (67):
- shc-1 (SHC-transforming protein homolog 1): (allele) WBPaper00032209
- goa-1 (Guanine nucleotide-binding protein G(o) subunit alpha): (RNAi) WBPaper00027739
- spt-4 (Transcription elongation factor SPT4): (RNAi) WBPaper00005411
- icp-1 (Inner centromere protein ARK-binding domain-containing protein): (RNAi) WBPaper00026599
- mig-2 (Ras-related C3 botulinum toxin substrate 1;Signal recognition particle protein): (allele) WBPaper00035583
- vab-1 (Ephrin receptor 1): (RNAi) WBPaper00036151
- Y92H12A.t1 (tRNA-Arg): (allele) WBPaper00005375
- mes-1 (Protein mes-1): (allele) WBPaper00005375
- baf-1 (Barrier-to-autointegration factor 1): (allele) WBPaper00028895
- cdk-9 (putative cyclin-dependent kinase 9): (RNAi) WBPaper00005411
- gcn-2 (Eukaryotic translation initiation factor 2-alpha kinase gcn-2): (allele) WBPaper00031700; (allele) WBPaper00041212
- cdc-48.3 (ATPase family protein 2 homolog): (RNAi) WBPaper00032264
- air-2 (Aurora/IPL1-related protein kinase 2): (allele) WBPaper00032264; (RNAi) WBPaper00004303; (RNAi) WBPaper00026599; 1 more
- pas-2 (Proteasome subunit alpha type-2): (RNAi) WBPaper00039783
- bir-1 (Chromosomal passenger complex protein bir-1): (RNAi) WBPaper00004303
- par-4 (Serine/threonine-protein kinase par-4): (allele) WBPaper00031692
- par-1 (Serine/threonine-protein kinase par-1): (allele) WBPaper00032251
- tlf-1 (TATA box-binding protein-like 1): (RNAi) WBPaper00004352
- ama-1 (DNA-directed RNA polymerase II subunit RPB1): (RNAi) WBPaper00005411; (RNAi) WBPaper00004890; (RNAi) WBPaper00031439
- pbs-7 (Proteasome subunit beta): (RNAi) WBPaper00039783
- cit-1.1 (Cyclin-T1.1): (RNAi) WBPaper00005411; (RNAi) WBPaper00031439
- ints-6 (VWFA domain-containing protein): (RNAi) WBPaper00067358
- tir-1 (ADP-ribosyl cyclase/cyclic ADP-ribose hydrolase;NAD(+) hydrolase tir-1;Sterile alpha and TIR motif-containing protein 1): (allele) WBPaper00037959; (RNAi) WBPaper00006511
- wrm-1 (Armadillo repeat-containing protein wrm-1): (RNAi) WBPaper00006460; (RNAi) WBPaper00046207
- oma-1 (CCCH-type zinc finger protein oma-1): (allele) WBPaper00026975; (RNAi) WBPaper00027739
- div-1 (DNA polymerase alpha subunit B): (allele) WBPaper00005375
- egl-8 (1-phosphatidylinositol 4,5-bisphosphate phosphodiesterase;1-phosphatidylinositol 4,5-bisphosphate phosphodiesterase beta egl-8;Phosphoinositide phospholipase C): (RNAi) WBPaper00036653
- mek-1 (Dual specificity mitogen-activated protein kinase kinase mek-1): (allele) WBPaper00032209
- gsa-1 (Guanine nucleotide-binding protein G(s) subunit alpha): (RNAi) WBPaper00027739
- 21ur-15583 (ncRNA): (allele) WBPaper00037959
- mir-66 (ncRNA): (allele) WBPaper00031700
- sek-1 (Dual specificity mitogen-activated protein kinase kinase sek-1): (allele) WBPaper00005370; (allele) WBPaper00032209; (RNAi) WBPaper00036653
- gcn-1 (TOG domain-containing protein): (allele) WBPaper00031700
- akt-1 (Serine/threonine-protein kinase akt-1): (allele) WBPaper00029085
- tlk-1 (Protein kinase domain-containing protein;Serine/threonine-protein kinase tousled-like 1): (RNAi) WBPaper00026599; (RNAi) WBPaper00006181
- mir-229 (ncRNA): (allele) WBPaper00031700
- ttb-1 (Transcription initiation factor IIB): (RNAi) WBPaper00005411; (RNAi) WBPaper00004890
- mir-65 (ncRNA): (allele) WBPaper00031700
- Y92H12A.8 (ncRNA): (allele) WBPaper00005375
- max-2 (Serine/threonine-protein kinase max-2;non-specific serine/threonine protein kinase): (allele) WBPaper00035583
- Y39G10AL.1 (Tropomyosin;Tubulin-specific chaperone A): (RNAi) WBPaper00031439
- rgr-1 (Mediator of RNA polymerase II transcription subunit 14): (RNAi) WBPaper00005433
- K08A8.8 (ncRNA): (allele) WBPaper00032209
- daf-2 (Insulin-like receptor subunit beta;Protein kinase domain-containing protein;receptor protein-tyrosine kinase): (allele) WBPaper00038379
- jkk-1 (Dual specificity mitogen-activated protein kinase kinase jkk-1): (allele) WBPaper00025132
- akt-2 (Serine/threonine-protein kinase akt-2): (RNAi) WBPaper00031557
- aak-2 (5'-AMP-activated protein kinase catalytic subunit alpha-2): (allele) WBPaper00031692
- jnk-1 (Stress-activated protein kinase jnk-1): (allele) WBPaper00025132
- C06G4.6 (uncharacterized protein): (RNAi) WBPaper00005411
- nsy-1 (Mitogen-activated protein kinase kinase kinase nsy-1;mitogen-activated protein kinase kinase kinase): (allele) WBPaper00005370; (allele) WBPaper00037959; (allele) WBPaper00039783
- mir-64 (ncRNA): (allele) WBPaper00031700
- F35C8.8 (uncharacterized protein): (allele) WBPaper00025132
- vrk-1 (Serine/threonine-protein kinase VRK1): (RNAi) WBPaper00028895
- pek-1 (Eukaryotic translation initiation factor 2-alpha kinase pek-1): (allele) WBPaper00031700
- taf-9 (Transcription initiation factor TFIID subunit 9): (RNAi) WBPaper00004890
- cit-1.2 (Cyclin-T1.2): (RNAi) WBPaper00005411; (RNAi) WBPaper00031439
- rbx-1 (RING-box protein 1): (RNAi) WBPaper00006218
- egl-30 (Guanine nucleotide-binding protein subunit alpha): (RNAi) WBPaper00036653
- mlk-1 (Mitogen-activated protein kinase kinase kinase mlk-1): (allele) WBPaper00035583
- src-1 (Tyrosine protein-kinase src-1): (allele) WBPaper00005375; (RNAi) WBPaper00026685
- taf-4 (Transcription initiation factor TFIID subunit 4): (RNAi) WBPaper00004890
- taf-10 (Transcription initiation factor TFIID subunit 10): (RNAi) WBPaper00004890
- cdk-7 (Cyclin-dependent kinase 7): (RNAi) WBPaper00031439
- K08A8.4 (ncRNA): (allele) WBPaper00032209
- spt-5 (Transcription elongation factor SPT5): (RNAi) WBPaper00005411
- zyg-1 (putative serine/threonine-protein kinase zyg-1): (allele) WBPaper00035594
- oma-2 (CCCH-type zinc finger protein oma-2): (RNAi) WBPaper00027739
